microRNA set: ZNF714
Species: Homo sapiens
Database: miEAA, NPInter mature

microRNAs (16):
hsa-miR-1283 hsa-miR-1537-3p hsa-miR-197-3p hsa-miR-302b-3p hsa-miR-302d-3p hsa-miR-331-3p hsa-miR-4282 hsa-miR-4299 hsa-miR-4301 hsa-miR-515-3p hsa-miR-517-5p hsa-miR-519e-3p hsa-miR-532-3p hsa-miR-539-5p hsa-miR-548t-5p hsa-miR-556-3p
